PMC2790720__F2
Homo sapiens, Harmonizome dataset PFOCR Pathway Figure Associations 2023

IRF4: Immunity. Malignancy! Therapy? (Pathway Figure Optical Character Recognition, )

Study: PMC2790720
Link: https://pfocr.wikipathways.org/figures/PMC2790720__F2.html
Set type: pathway

Genes (10):
- CCNC (cyclin C)
- CDK6 (cyclin dependent kinase 6)
- IRF4 (interferon regulatory factor 4)
- MYC (MYC proto-oncogene, bHLH transcription factor)
- PC (pyruvate carboxylase)
- PRDM1 (PR/SET domain 1)
- SCD (stearoyl-CoA desaturase)
- SQLE (squalene epoxidase)
- STAG2 (STAG2 cohesin complex component)
- SUB1 (SUB1 regulator of transcription)
